# outer plexiform layer

Organism: Homo sapiens
Source: Harmonizome dataset TISSUES Text-mining Tissue Protein Expression Evidence Scores
Set type: tissue
Association: protein-tissue associations from automated text-mining of biomedical literature
Measurement: association by text-mining

The outer plexiform layer is a layer of neuronal synapses in the retina of the eye. It consists of a dense network of synapses between dendrites of horizontal cells from the inner nuclear layer, and photoreceptor cell inner segments from the outer nuclear layer. It is much thinner than the inner plexiform layer, where horizontal cells synapse with retinal ganglion cells. (BRENDA Tissue and Enzyme Source Ontology, BTO_0003174)

Genes (368):
CALB1, RCVRN, CALB2, PVALB, FOXN4, GRIA4, BSN, TH, RHO, CACNA1F, GJD2, OPN4, SYP, GRM6, DAG1, PTF1A, VSX2, EGFLAM, ISL1, DMD, GJA9, PROX1, GAD2, RS1, RGS11,
CHAT, SLC17A7, ONECUT2, CPLX4, RGS7, ENTPD5, GPR179, GNB5, KRT73, GRIK1, ATOH7, GRIA1, TMEM237, CTBP2, POC1B, GJC1, SNAP25, LRIT3, STX4, PAX6, MPP4, CPLX3, GJA10, CABP4, CNGA3,
RGS9BP, NYX, POU4F2, TRPM1, RIMS2, SYN1, SALL3, SLC6A1, IQSEC3, DLG3, GFAP, CRYGD, RLBP1, LIN7C, CPLX1, ELOVL4, GPR75, KRT74, SDF4, GJA8, PROX2, SST, POU4F1, UNC119, CCNDBP1,
TULP1, RIT2, MATN3, PANX1, GUCY2C, GLUL, NPR1, WDR19, AIPL1, CRX, CRB1, LHX1, FAM161A, TUBG1, OPA1, PALMD, GAD1, MEGF11, SLC1A3, IQSEC1, GJB2, STK33, PITPNM2, RGS6, PREX2,
SLC32A1, SEMA5B, GRIN2A, TULP3, CLTC, KRT71, ABAT, TAP1, CALM3, CALM2, ARR3, CALM1, IQSEC2, SON, SRPX2, CSAD, SV2B, AQP6, KRT72, GRK1, NLGN2, ONECUT1, ACHE, BCLAF1, RPE65,
HNRNPR, ABCA4, ADCY9, CABP5, GRM2, SLC17A8, KIFC3, SLC17A6, MGARP, STX1A, BARHL2, NUMBL, GRM7, NRL, POMGNT1, PALS1, SLC30A7, TAC1, SAG, RPGR, CDV3, MARCHF7, ERC2, ADCY8, DECR1,
PNMA2, NCAN, DSCAM, SCGN, OTX2, VSX1, FGF19, MSRB2, ARL13B, LRRC4, ATXN7, MEGF10, PRKCA, PTPRZ1, NDUFA12, NDP, SEPTIN8, GABBR1, PNMT, EIF4G2, CAPN5, MYO5A, UTRN, PDE6C, ENO2,
GPM6A, MPP3, GDF5, SV2C, ADCY4, GRIN2B, SCN3A, GPHN, NTNG2, PCDH9, ADCY7, SIGMAR1, STX3, SLC4A10, P2RX1, SLC30A10, CEND1, ISL2, MYO6, PITPNM1, KCNH5, ADCY5, CACNA1D, ATP2B2, FGF2,
DRD2, NEUROD1, ADCY1, ADCY3, DTNB, DNAH8, SYNPR, MAP2, VIP, PRCD, TFG, RAB3C, SPTBN2, KCNH6, CABP1, TRPC1, DMTN, CRYAA, FRY, AGAP2, LHX3, CNR1, NEUROD4, DLG1, SCN8A,
GRM5, CLDN14, PLXNA3, ADCY10, GRIN2D, SHANK1, PLBD2, GRM1, CNGB3, ENTPD2, OXR1, MPDZ, SLC1A2, ADCY2, ANO2, FGFRL1, AKR1B1, PLCH2, MGAM, NR0B1, LMNB1, DNM1, CNTF, MORF4, AQP11,
PLXNA4, TRPC4, PLA2G5, TFAP2B, SKAP2, ADCY6, NLGN3, TMOD1, SLC18A3, RORB, NT5E, A1BG, CRYAB, P2RX7, VEGFA, GRM4, LIN7A, KCNJ9, SHANK2, HCN4, CDH8, HCN3, SCNN1A, PCNA, P2RX4,
MYO10, SEMA4A, RIPK3, TECTA, OPLAH, SEMA6A, ADCYAP1, RERE, SEMA5A, RND1, TFAP2A, MIR133B, KCNJ10, HNRNPDL, FGFR1, KCNIP4, CNTFR, NRTN, GCAT, SUFU, SNAP23, RB1, RAB3B, ATP2B3, MTNR1A,
DLL4, CHRM4, HNRNPC, SGCG, PANX2, MTNR1B, ALS2, GLS, P2RX2, SYT2, KCNQ5, CNTN2, SLC30A8, CNGB1, RPH3A, SLC25A18, ROM1, HPCA, NTS, TNC, NKX2-1, PCDH11Y, MAP1B, TMOD4, OCLN,
HSD17B10, DES, PCDH11X, NLGN1, PMM2, DDO, SV2A, MRPL49, IARS1, AP2B1, RAPGEF4, GRIP1, PSPN, NTN1, MDK, BHLHE22, KRT81, NCS1, POU4F3, CNTNAP1, WFS1, SORL1, CA2, HOPX, ESCO2,
GDNF, CDKN2D, AQP4, KRT12, CDH6, SLC22A3, HM13, DCX, METTL13, ATRX, KCNJ4, CDH4, GDF6, F12, DICER1, ASCL1, TFCP2, GAP43
